fermentative metabolism: increased (xylose)
Saccharomyces cerevisiae S288C, Saccharomyces Genome Database phenotype annotations

Parent terms: is a fermentative metabolism: increased

Genes whose perturbation gives this phenotype (1):
- HXK2 (hexokinase 2): misexpression, classical genetics PMID:32517148
